Organism: Homo sapiens
Source: ChEA3 tissue library, liver
Content: genes co-expressed with the factor in samples of this tissue

Co-expressed genes (300):
GCN1, CHD8, PRRC2B, ZC3H7B, PRPF8, DDX23, CAD, SNRNP200, PRRC2A, TCF20, QRICH1, SETD1B, RBM15B, SBF1, LARP1, FOXK1, BAZ2A, HTT, SENP3, PPP1R26, PFAS, SOCS7, DIP2B, KPNB1, LSM14B,
U2AF2, GPR107, SMCR8, DNAJC14, DIDO1, ADCY6, RAD21, C22orf46P, RP4-816N1.8, ANKRD52, CDC42BPB, TSSK5P, HUWE1, NSD1, HERC2, KIF13A, PRPF19, NUP188, LARS2, NUP205, TIMELESS, USP19, TATDN2, NMT1, AGO1,
NONO, ZFYVE26, PRKDC, TAF15, HCFC1, RABL6, TRIM28, MAML1, MTOR, FBXW2, TCOF1, CHD3, DYNC1H1, ACIN1, KHSRP, FAM168B, ANP32A, HNRNPL, RCC2, NACC1, SF3B3, INCENP, UBA1, JPH3, NUP210,
YBX1, KDM5C, WNK1, DDB1, SP1, FGD1, SART3, POLR1A, NCOR2, CHAF1A, NEMP1, HMGXB3, ANAPC2, BASP1, ARHGAP39, ATXN7L3, SMARCC1, ATXN1L, FXR2, MTA1, CBX2, PKN3, TRRAP, CAMSAP1, EIF4G1,
PCNX3, TKT, JADE2, KIAA1549, NCAPD2, USP22, SNX12, CHD4, RBM10, CIZ1, SOCS5P4, PHF19, IGF1R, CDKN2A, SF3A1, ABL1, RIMS4, DHX30, PTPRS, NR2C2, GTF3C4, HEXIM1, PIK3C2B, LMO1, ACACA,
ZNF609, XPO1, ADCY3, L1CAM, AVPR2, EIF4B, ZZEF1, TNPO2, CCNT1, MED12, SPTAN1, NDOR1, UBP1, ZNF384, RRP1B, DBF4B, NPY4R2, PTBP1, KHNYN, TAF4, ULK1, UGT1A7, PDCD11, ZNF142, CBX1,
CASC3, SLC7A5, GBF1, STK35, POLR2A, DAG1, FOXM1, XRCC3, DROSHA, GRIN2D, USP5, QSOX2, GPR156, NLGN3, VHL, DDX42, RP11-546B8.6, JADE3, SETD1A, ZBTB40, EHMT1, NPY4R, ANKFY1, VN1R81P, ZSCAN29,
CDAN1, TOP3A, POLE, CDK16, NPLOC4, IPO9, MTA2, MCM2, PATZ1, SMC1A, MAVS, INO80, KDM3B, ARF3, SNAPC4, HOXC6, HIF1AN, GEMIN4, DHX33, URB1, LLGL1, RBSN, KIF7, CCDC93, TEAD1,
KMT2D, INTS1, MYPN, CELSR3, ZMYND19, UBAP2L, NSUN2, ELK1, LMNB1, ADGRL1, CDK5R2, MGAT5B, AMER1, AE000658.25, KRT9, MDC1, SPINDOC, CENPB, MYO19, EFTUD2, GBX2, HOXC5, NUP214, RAPGEF1, SHISAL1,
HR, MSH6, DNMT1, AMBRA1, CACTIN, SEC24C, HCN2, TBC1D3P5, GTF3C1, PLEC, ZNF592, CKAP5, PEX5, ZC3H4, ZDHHC5, ZNF512B, DMRTA2, AK4P3, GOLGA3, LAMA5, RTL10, SSRP1, CDC25B, IP6K1, MYH10,
RP11-666O2.4, MSL1, UBE4B, LAS1L, PSMC3IP, SIN3A, BAZ1B, SETD5, IGFL1P1, FOXO6, HNRNPUL1, SUDS3, LDHB, NOM1, HASPIN, SIX2, MED22, LONP1, POLR3A, DHX16, ATF6B, VPS39, ESPL1, PDXK, NELFB,
ICE1, DCAF13P2, KDM4A, DLX3, SUPT6H, CTDSP2, CNOT1, EIF3B, NUP153, TRAF3, HOXC9, RAB35, DHX37, POLDIP3, ZNF282, SEC16A, CHERP, MECP2, NHS, TWNK, IGF2R, HOXC13, UPF1, TRIM25, MEGF8

Transcription factor: ZNF740 (zinc finger protein 740)
